Organism: Gallus gallus
Source: miEAA, miRBase Seed family mature

microRNAs (1):
gga-miR-6694-3p

microRNA set: UAAGAGU
